# positive regulation of ATPase activity (GO:0032781)

Organism: Caenorhabditis elegans
Source: WormEnrichr library Coexpression Predicted GO Biological Process 2018
Set type: genes predicted for the term from their co-expression with genes already linked to it

Genes (188):
gpa-1, hlh-8, cal-8, sro-1, Y57E12AL.6, lsm-1, skr-3, cal-2, zhp-3, gstk-2, ins-17, rnp-2, moc-6, flp-22, rsl-24D1, lgc-10, ZK512.4, asp-16, K03A1.4, F55C10.5, ubc-9, cyp-33C6, dop-1, gst-43, cpx-1,
hsb-1, aps-2, hst-3.1, srh-149, ndx-4, F54F7.10, iscu-1, mai-1, slc-17.1, snr-5, stg-1, arch-1, F54B8.4, Y39B6A.34, ZC8.6, sup-18, twk-21, ahr-1, tyra-2, ifta-1, sid-5, gnrr-3, atat-2, tin-13, nphp-4,
cex-1, vps-4, dcs-1, serp-1.2, Y37D8A.25, mab-5, cuc-1, cal-1, C38C3.4, nlp-7, ned-8, unc-75, dph-3, T23G4.2, Y37B11A.3, sftb-6, F59A7.2, tppp-1, scrm-2, ercc-1, trx-4, elt-4, baf-1, rpb-9, dsc-1,
blos-4, immp-1, flp-10, cyp-33C12, B0563.7, cfim-1, srh-297, lgc-41, twk-45, gpx-1, sulp-3, snrp-40.2, B0285.6, twk-23, twk-24, pqn-68, F13D11.3, cal-4, calf-1, snr-6, C01A2.4, pag-3, lgc-53, phaf-1, C07H6.2,
cfap-20, hen-1, mutd-1, emr-1, gpc-1, casy-1, phy-3, ncs-1, dpy-30, T13F2.2, snt-3, dlc-3, ptps-1, R07E4.3, asd-1, his-73, srh-59, tin-9.1, F45G2.9, W04C9.2, mod-5, E02A10.3, tmem-218, srh-271, F49C12.11,
snr-3, mrps-17, bud-31, AH9.4, ubl-5, lsm-6, rab-19, pif-1, cex-2, mps-1, odr-2, snr-4, lgc-30, gfl-1, blos-1, npr-1, dhfr-1, ins-18, F26D11.1, egl-17, tag-243, dnj-9, sftd-3, lgg-3, fis-2,
twk-26, lsm-7, ndub-3, F37F2.2, cri-2, rgef-1, dlc-2, acr-7, vamp-8, mdt-31, Y39B6A.3, B0024.3, C31H5.1, flp-21, F36F2.1, srh-276, aps-1, sod-4, W05B10.4, pfn-3, srh-279, emc-6, pbo-5, abts-4, gpa-14,
pfd-1, nono-1, ndx-8, lsm-8, T07A9.12, cox-6A, lov-1, C01C4.3, snt-6, bir-1, pxl-1, phip-1, mrpl-55
